Compound: MGS0039
Species: Homo sapiens
Database: Probes & Drugs

Targets (7):
- GRM1 (glutamate metabotropic receptor 1): cellular pActivity 4.03
- GRM2 (glutamate metabotropic receptor 2): antagonist; biochemical pActivity 8.66; cellular pActivity 7.7
- GRM3 (glutamate metabotropic receptor 3): antagonist; biochemical pActivity 8.35; cellular pActivity 7.62
- GRM4 (glutamate metabotropic receptor 4): cellular pActivity 5.76
- GRM5 (glutamate metabotropic receptor 5): cellular pActivity 4.93
- GRM6 (glutamate metabotropic receptor 6): cellular pActivity 5.69
- GRM7 (glutamate metabotropic receptor 7): cellular pActivity 6.18
